Organism: Rattus norvegicus
Source: TISSUES (Jensen lab), experiments channel; confidence from 1 to 5 (part 2 of 4)
Aspect: BrendaTissueOBO

Genes annotated directly: confidence 1, BodyMap; MIT, continued:
Ankrd13b, Orc2, Hsh2d, Slc4a2, Itpkc, Chchd4, Hint3, Golga3, Hid1, Dus2, D4A6V3_RAT, Epha2, Apeh, Drc3, Gpx7, Oard1, Hemk2, Nbeal2, Btrc, Tbc1d10b, Arl5b, Bach1, Irf2, Arl2, Psmg2,
Gem, Hacd2, Drc7, Susd2, Camta2, Ulk4, Bacc1, Ptpro, Lpcat2, Gtf3c5, Rhoq, Slc35c2, Igh-6, Rgs19, Nup43, Scrib, Supv3l1, Tnip2, Robo2, Ppp2r1b, Rassf1, Nup155, Cish, Lemd3, Farp1,
Tpra1, Wscd1, Zdhhc13, Cln3, Pigv, Chmp6, Lin52, Comtd1, Ace2, Rab23, Trem3, Mob3a, Sorbs3, Phtf2, Chpf, Hdac8, Arhgef25, Ghdc, Ints12, Dennd5b, Pak1ip1, Plek, Polb, Kpna2, Ccl2,
Ippk, Acvr1, Klhl6, Bahd1, Plpp5, Dlg3, Foxp4, Ccdc28b, Etl4, Telo2, Tpp2, Proser3, Rsbn1l, Gfm2, Rhbdl3, Nsf, Als2, Peg3, Pitpnm2, Vipas39, Irf2bpl, Cyp2t1, Brat1, Abi3, Paqr8,
Rassf2, Cox19, Srpx2, Tipinl1, Lhb, Sugp2, Spag8, Rps6ka5, Lef1, LOC102547287, Pcsk7, Armc8, Trim65, Hdhd2, Srfbp1, Pias4, Ston2, Trappc12, Gramd4, Carnmt1, Rbbp5, Sspn, Gphn, Mettl25b, P4ha2,
Rxylt1, Trpm4, Nuak2, Med27, Ppp1r14c, Ccdc12, Mrpl21, Nox4, Bcl2l14, Pkdcc, Spa17, Gnpda2, Arhgap42, Btaf1, C5h8orf89, Rprd1b, Irak2, Krt80, Rbm47, Mob3c, Get3, Pstpip1, Parm1, Mt1a, Zfp111,
Chkb, Slc6a9, Hpn, Ark2n, Naglu, Alms1, Sprtn, Tmem161a, Sh3rf1, Chic2, Pld4, Kctd3, Apbb3, Mark2, Tmem80, Med18, Rabgef1, Nfkb2, Dclre1c, C1qtnf2, Bysl, Ccdc120, Fam110d, Plbd1, Ocln,
Prickle4, Mertk, Kif23, Manea, Dnaaf5, Sfxn3, Spart, Cdc73, Naa25, Rhbdf2, Ccdc141, Dgat1, Mcat, Rpgr, Arpin, Vnn1, Hmox1, Xylt2, Xrcc4, Caskin2, Nup93, Wnt7a, Wiz, Rnaseh2a, Bmf,
Akip1, Pcgf3, Agl, Slc15a4, Rab13, Gins4, Nprl3, St7l, Nanp, Cxcl14, Il6r, Csf3r, Edc4, Dnajc30, Cog2, Asnsd1, Akr1c12, Romo1, Mturn, Zc3h8, Emc4, Sh3tc2, Pex3, Rfc3, Eya3,
Usb1, Rflnb, Ccrl2, Srpk2, Dda1, Isg20l2, Acsf2, Spsb3, Chtf8, Folr2, Rsbn1, C1h19orf48, Zfp688, Hectd4, Fam204a, Dnajc15, Cenpl, Jpt2, Edn1, Pcgf5, Ppm1b, Cacnb2, Pus7, Pear1, Zmynd19,
Mospd1, Pet100, Poll, Pitpnm3, Crcp, Spry2, Zcchc24, Borcs6, Socs2, Rab2b, Sema4b, Tarbp2, Zmynd8, C18h18orf54, H2bc21, Bicc1, Tfdp2, Mtss1, Nacc2, Cd2, Fbxo31, Orai3, Clcn7, Tanc1, Trabd,
Acp5, Ldlrad4, Gla, Adck1, Plk3, Alpk1, Ercc6, Dmtn, Rabepk, Prkcq, Dcaf1, Vrk1, Mrpl40, Chst3, Slc27a1, Dnttip1, Gpm6a, Sigirr, Elf2, Alg3, Usp1, Neil1, Klf5, Jag1, Hcst,
Slc36a4, Camk2g, Slc9a6, Htt, Ctdnep1, Aff1, Foxo1, Pde4d, Gucd1, Ube2e1, Gas7, Fam149a, Lrig2, Zfp367, Map2k7, Tnk2, Psen2, Bbs7, Msh2, Cstf1, Sox17, Mlph, Gkap1, Fhad1, Bloc1s2,
Sc5d, Gnl1, Gtpbp2, Rasgrp2, Dgcr8, Adm, Adam15, Spata13, Pals2, Acvr1b, Megf9, Traf3ip3, Taf6l, Pfas, Nudt22, Snrpc, Arhgap30, Nme9, Otud1, Zswim6, Zbtb8a, Gorasp1, Slc2a8, Mrps5, Slc9a8,
Wdr12, Pex1, Acox3, Cfap70, Cep15, Hvcn1, Disp1, Tgfb1i1, Prpf4, Adamts8, Exd2, Ca5b, Slc30a6, Bcl2l11, Rev1, Osbpl10, Utp23, Wbp4, Ttyh2, Trim44, Ranbp10, Alg8, Tjp3, Tmem250, Zdhhc8,
Ttll5, Fbxw5, Rab4a, Coro6, Heatr3, Hnrnpd, Cmss1, Pyroxd2, Rnpepl1, Wdr47, Irf2bp1, Rhbdf1, Tppp, Cst7, Slc2a1, Kdm6b, Ipo4, Ap1g2, Tdrd3, Plekha4, Nagk, Txndc11, Tpcn2, Spry4, Esrp2,
Plod1, Nrros, Rpusd4, Ttpal, Thrb, Lrch4, Igsf7, Nid2, Gusb, Tut1, Fam168a, Heatr5b, Cyp1b1, Trub2, Gga2, Ints7, Steap4, Coq4, Ptprcap, Eri1, Prmt3, Rybp, Pds5b, Traf1, Ulk1,
Klhl22, Dcbld1, Minpp1, Mak16, Usp18, Ccdc3, Zbtb6, Mrs2, Bckdhb, Gsk3a, Agt, Ctu1, Iqce, Mms19, Q6TXE7_RAT, Dhx32, Coro7, Scimp, Snx32, Smg5, Zfpl1, Scly, Acsf3, Ccr7, Upf3a,
Ints14, Dapk2, Mrpl37, Gprasp2, Specc1, Lrrc71, Rdm1, Mycbpap, Dnmt1, Cnst, Ccl11, Anapc16, Ell2, Phf20, Mrpl38, Apex1, Syngr1, Slc22a15, Samsn1, Itk, Cyb561d2, Tstd1, Hivep2, Nabp1, Smim19,
Zfp322a, Mrpl24, Mustn1, Tubgcp4, Gas2l1, Pgghg, Zfp672, Slc25a35, Lgals9, Trim13, Mus81, Capn10, Slfn9, Cuta, Dlg4, Sorbs1, Acy1, Ldhd, Irag2, Ric8b, Agk, Tmtc3, Smarcd3, Atf3, Cyp1a1,
Kcne3, Phf8, Ltbp3, Top1, Dzip1l, Tmlhe, Znrd1as1, Glcci1, Wdr91, Dusp18, Cdkl5, Sos1, Mgat4b, Evi5l, Sox5, Shroom2, Trmt5, Scamp4, Rap1gap2, Acad10, Tubb2a, Zbtb2, Dnlz, Wdr24, Gpatch1,
Cdip1, Naprt, Dhcr24, Rae1, Chit1, Pde7b, Plekhb1, Rpain, Rpap1, Edem2, C1qtnf5, Cd79b, Rps4x-ps13, Slc25a46, Acads, Zfp777, Cnpy4, Misp3, Uri1, Zfp827, Usp54, Tcaim, Tesk2, Tecpr1, D3ZU53_RAT,
Eogt, Babam1, Prkag2, Gmeb1, Zfp532, Phlpp1, Sgce, Msantd3, Ap2a1, Rrs1, Dennd10, Pdcd11, Angel2, Atg5, Ddah2, Rnaseh2c, Samd8, Senp3, Cox15, Zbtb7b, Def8, Lrrc34, Srd5a1, Pdk2, Hars2,
Igsf6, Trim25, Tal1, Hexd, Gnl2, Scap, A0A096MKG0_RAT, Sh3glb2, Nfrkb, Rpp40, Myorg, Kdm4b, Cbr3, Slc9a9, Gpm6b, Fahd1, Tyw2, Mettl14, Nosip, Siral1, Slc10a7, Rgs7bp, Il2rg, Ccdc187, Dusp14,
Ap5s1, Gemin5, Klf16, Ccdc88c, Shprh, Ptprr, Pigh, Inf2, Rrp8, Cfap298, Zfp180, Cmas, Gripap1, Lipe, Rfx5, Bspry, Fam227a, Dimt1, Zfp612, Zfp511, Vav2, Pfkfb2, Stau2, Selenon, Fgd3,
Lrrn1, Spag7, Mief2, Tyk2, Synpo, Rfc4, R3hdm1, Ramac, RT1-CE15, Map2k5, Ccar2, Sh2d7, Sart1, Cfap410, Tbkbp1, Litaf, Rgma, Mrps35, Rnf144b, Tmem37, Lcp2, Zfand2a, Helz2, Dhx8, Lfng,
Rnf168, Adh4, Tgfbrap1, Vash1, Tmem258b, Secisbp2, Lancl1, Alkbh7, Mrpl10, Apaf1, Cacfd1, Gprasp3, Eps8, Pik3r2, Dcph1, Serpinb10, Zfp263, Nt5dc2, Tsc1, Tkfc, Nol3, Bbs4, Idnk, Armc5, Stn1,
Abcc4, Fam98a, Fcna, Dctn6, Polr1e, Usp6nl, Fcgr1a, Uspl1, Nkd2, Grpel2, Eepd1, Ms4a6c, Atad2, Prpsap2, Arel1, Amigo1, Lsm10, Tyw3, Cldn10, Mfsd6, Ctr9, Rnf166, Sfxn1, Cd300c2l1, Irx2,
Rad9a, Pde3a, Smpd2, Lrrc25, Agtpbp1, Emilin1, Gfus, Isyna1, Eeig1, Rap1gds1, Unc119, Mfap5, Chn2, Cpn1, Mitd1, Xylb, Rcc1l, Cep104, Htatip2, Ifit3, Rnase3, Hcls1, E2f6, Ttc22, Hdac4,
Cpa3, Tspan18, Mrps12, Slc37a4, Zfp128, Map6, R3hdm4, Rad17, Nacc1, Sack1d, Tbcc, Slc15a3, Tk1, Limk2, Rnf126, Nufip1, Pfdn6, Fyn, Fam149b1, Dicer1, Gk, Dennd2c, Hacl2, Dnm1, Adcy9,
Nvl, Blcap, Ankrd11, Pwwp3a, Ring1, Tbrg1, Timm50, Nup62, Spryd4, Cyp2j10, Rbm45, Smagp, Camkk2, Spen, Stk11ip, Prmt2, Ppt2, Ythdf1, Cd83, Pip4k2a, Abhd13, Pde4dip, Ambra1, Zbtb24, Nudt18,
Ap1m2, Fstl3, Mfsd8, Atp8b4, Fam220a, Nsd2, Cep250, Ddx24, Zc3h3, Cpz, Msantd2, Ncoa2, Dpep2, Pnpo, Osgep, Zbtb11, Rnf215, Usp48, Sardh, Lrat, Coxfa4l3, Sin3a, Xrn1, Lemd2, Ninj1,
Parp10, Emc1, Cep192, Trim47, Rn50_X_0714.1, Man2a2, Zbtb21, Ddx20, Rnf34, Pcif1, Phc3, Avl9, Ubn2, Cela1, Sfmbt1, Cwf19l1, Ctnnbl1, Kcnq1, Pacs1, Septin8, Pgm1, Apbb1ip, Tbc1d16, Exosc1, Mterf4,
Nr2c1, Glrx, Zdhhc16, Cyth4, Xaf1, Smtnl2, Rusc2, Dusp2, Rnpep, Tbxas1, Fhip1a, Nae1, Pik3cg, Tspan6, Trim63, Cenpc, Cdon, Ak9, Slc35d2, Kctd11, Rere, Fam219a, Atmin-ps2, Tgfb2, Fig4,
Gnb5, Tomm40l, Gng8, Them6, Bcl9, Samd10, Ston1, Gosr1, Orai2, Dok2, Il17d, Usp39, Cchcr1, Tbc1d14, Cachd1, Mrps17, Dusp19, Dmac2, Fam53c, Rps6ka4, Timm10, Dnaaf10, Ubxn8, Odf2, Eny2,
Dars2, Nudt2, Cygb, Slc25a16, Chchd5, Nipsnap3b, Nelfa, Ttc5, Rnf216, Polr1a, Slc30a7, Srpk1, Cep19, Fes, Srgap1, Irx1, Cmip, Snw1, Insig2, Pole4, Nol10, Prkce, Cd300lf, Gpatch2l, Actr8,
Mapk13, Mapk9, Isoc2b, Dusp7, Eya2, Dolk, Rcan3, Dcps, Dok1, Skic2, Siglecg, Ube2z, Sfrp2, Bpnt1, Rassf7, Cx3cl1, Mettl18, Ggact, Naa38, Ppa2, Kat8, P2rx6, Tmem259, Sh3bp2, M0RD98_RAT,
Dpm2, Mcm3, Thap11, Ip6k2, Bcl2l13, Stk38l, Mical1, Pld2, Hhex, Ddx56, Epb41l4a, Nradd, Slc35a5, Abcb10, Ankrd49, Luzp1, Ap1b1, Rnf19b, Xpa, Ciapin1, Jade1, Asb7, Rab11fip3, Repin1, Klhl13,
Arrdc4, Rragc, Ggps1, Dnal1, Dclk2, Fhip1b, Zfp9, Bbs1, C1h16orf54, Rgs18, Aqr, Pcbd2, Snx27, Hirip3, Nmnat3, Hes6, Gopc, Capn5, Cops6, Cebpzos, Sys1, Casp8, Usp30, Rgs6, Slc43a1,
Ptgr3, Tmem260, Nars2, Arhgap9, Mrrf, Fmo4, Npepl1, Ints3, Zfp239, Lysmd4, Xpo5, Erf, Ipo13, Llgl2, Dut, Cldn4, Eif4enif1, Agtrap, Ppm1d, Pdpr, Hmgn3, Polr3c, Lad1, St3gal3, Nsun5,
Pikfyve, Rpl6-ps1, Cep170, Dhrs13, Oas1b, Slc25a42, Pdk3, Exosc9, Gulp1, Cspg4, Ccs, Anapc11, Dnajc2, Sox7, Mfap3, Adck5, Togaram1, Otub1, Tmem9b, Bmp5, Chodl, Tmem135, Cep164, Mre11, Galt,
Tent5a, Tmem38b, Setbp1, Ulk3, Scaper, Exoc6, Il10ra, Avil, Crnkl1, Cwf19l2, Zfp182, Larp1b, Unc13b, Spata7, Rab43, 9330159F19Rikl, Il1b, Gadd45gip1, Prodh1, Ppfibp2, Pex7, Mrpl57, Dmwd, Mtif3, Rnpc3,
Polr2d, Ttc9, Socs3, Nab1, Cherp, Ube2e2, RT1-DOb, Pdlim7, Bcr, Jrkl, Glp1r, Rcor1, Fam53a, Rlig1, Gatb, Tm4sf1, Trappc4, Mrpl48, Rnf5, Nckipsd, Slc31a2, Sirt7, Epc2, Pwp1, Dnajb5,
Aldh3b1, Galnt3, Stx17, Hycc1, Ppp1r16b, Slx9, Scrn3, Elp4-ps1, Antkmt, Tmem209, Rps6ka1, Bcar3, Cilk1, Tmem131l, P3h4, Per2, Tbc1d15, Aoc1, Mrpl42, Paqr7, Smg9, Spag1, LOC102556410, Mrpl19, Chac2,
Stard8, Stim1, Clp1, Pelp1, Stx18, Tmem254, Dnai7, Bcl2l1, Znhit2, Rnf26, Ntpcr, Nans, Szt2, Rab33b, Bicral, Tdg, Zfp526, Tedc1, Sowahc, Ccdc82, Arrdc2, Raver1, Ankib1, Rgs3, Wdfy1,
Cyb561a3, Gngt2, Smc2, Ddx51, Fam3b, Pitpnm1, Slc11a2, Aacs, Itpripl1, Spred2, Klhl12, Pex26, Fktn, Srrm1, Pigf, Trmt10b, Pde2a, Fbxw4, Gon7, Smim22, Hgh1, Anks1a, Fkbpl, Unc45a, Rdh14,
Btbd9, Dtx2, Coq7, Hddc2, Tmeff1, Zswim1, Yeats2, B3gnt7, Tyw1, Vps53, Slirp, Slc25a25, Maip1, Pip4p1, Exoc1, Qser1, S100b, Ddr2, Ubiad1, Lpar1, Mtmr11, Nfyb, Rrp15, Esf1, Zfp319,
Ssx2ip, Dnajc9, Lrrk1, Aspa, Osbpl6, Cldn12, Aebp2, Rhobtb2, Trappc2, C5ar2, Cstf3, Hip1r, Idi1, Usp37, Snrnp25, Cimap1b, Hmgxb3, Fblim1, Sgsm3, Aamdc, Paip2b, Atp13a4, Rps24l7, Fdft1, Nr3c2,
Zfp407, Sco1, Psme3, Sharpin, Cipc, Tead3, Rgs14, Krt76, Ercc8, Pycard, Pomk, Brix1, Lypd8l1, Ppif, Sorcs2, Mix23, Smap1, Ogfod3, Mrpl39, C1h6orf120, Klf15, Macir, Enpp4, Gata6, Fnip1,
Afap1l2, Rnf38, Nploc4, C1qbp, Bag4, Ptn, Dhx16, Kdm4c, Bcorl1, Gorab, Terf2, Tmem41a, Tex10, Pinx1, Pop4, Habp4, Fgf7, Prps2, Ing3, Alg12, Arid5a, Nol9, Engase, Dym, Tec,
Kiaa0040, Gmppb, Itsn1, Mcee, Sesn1, Alox15, Nudt16, Mtf2, Svip, Abhd8, Cd1d1, Pdia5, Ino80e, Ssna1, Pde6d, Cd8a, Ecd, Tob2, Adamts9, Pced1a, Gab2, Slc10a6, Kat6b, Dbt, C5h9orf152,
Etv1, Zfp37, Scyl2, Zmym1, Rnf2, Entpd5, Snrpa1, Ccdc149, Smc4, Acbd6, Cbx6, Ube2v2, C16h19orf44, Med28, Gne, Dph2, Arl13b, Lysmd1, Nsd3, Haus4, Rfx1, Pls1, Atg7, Tnrc6c, Tor1aip1,
Slc39a9, Eif2b4, Gckr, Dhcr7, Dcp1a, Drc1, Tle1, Trmt1l, Atraid, Aif1, Dnajc17, Anp32a, Chlsn, Plxnc1, Prrc1, Mkks, Tk2, Sertad2, Pdrg1, Pacc1, Itgb4, Pigx, Dhrs1, Polr1c, Mterf3,
Plekhm2, Oscp1, Tmem26, Dapk3, Wdr37, Rex1bd, Clec4a3, Morn2, Kctd9, C12h12orf43, Vps18, Chm, Gclm, Amdhd2, Ercc5, Rsf1, Hagh, Glrx5, Kif13a, Tfe3, Apol9a, Reep1, Mocs1, Nlrp1a, Ttll7,
Bloc1s3, Smarcal1, Rfxank, RT1-CE1, B4galt4, Slc38a1, Gps2, Ppm1k, Syk, Aox4, Cry1, Aifm1, Trim11, Sned1, Adamts1, Arhgef10l, Zap70, Mcf2l, Fibp, Card19, Nubp1, Diablo, Tmem11, Zdhhc9, Adgrg1,
Phospho2, Vamp2, Rad50, Slc20a2, Coa4, Sdf2l1, Cmtm4, Tmed1, Aurkc, Sdhaf3, Zdhhc6, Nup42, Ccdc69, Chd7, Exo5, Tstd2, Osbpl3, Rab22a, Gpatch3, Hmg20a, Dnah1, Ddx52, Il1rn, Plaur, Snx20,
Mmd, Traf2, Cpap, Cdk19, Mmrn1, Stxbp4, Morn1, Myd88, Hook2, Rsph14, Hdgfl2, Slc61a1, Sesn2, Stx16, Fkbp14, Usp28, Rangap1, Ttc28, Gmds, Polr1h, Zswim4, Prrc2a, Them5, Nat10, Ptch1,
Thap4, Cep85l, Kifap3, Nos1ap, Enkur, Wtip, Dnttip2, Zfp799, Supt3h, Prrg1, Wdr5, Sh3kbp1, Traf5, Sash3, Cyren, Irak4, Samm50, Stard3, Slitrk6, Tom1l2, Brd8, Dclk1, Cpped1, Katna1, Slc25a1,
Card10, Cwc22, Serpina1, Lman2l, Dus3l, Ddx19a, Slc49a4, C11h22orf39, Tmod1, Trabd2b, Daglb, Pck2, Zfp26, Cars1, Asb6, RT1-N3, Ankrd66, Erlin1, Pphln1, Mcts1, Gria3, Scaf4, Cox4i2, Rxrb, Xtbd1,
Prdm2, Jrk, Hps1, Exosc2, Nup85, Fbxw9, Cdk5rap2, Cyp26b1, D2hgdh, Slc38a7, Chst2, Irf8, Sema3f, Gnptg, Depdc5, Fzd2, Isoc2a, Abcb6, C5h1orf174, Cenatac, Sipa1l3, Rnf39, Rerg, Jag2, Tmem203,
Mier3, Prxl2c, Rab3il1, Fam174c, Samtor, C2cd5, Armcx5, Dcaf12, Cpne2, Mbd3, Tmem144, Gpatch8, Sec14l2, Cables1, Dbr1, Klf7, Dcaf4, Zfp142, Uxs1, Paxip1, Dnajc19, G3V8Z5_RAT, Eme2, Ccdc125, Fam234b,
Tnrc6b, Ttc13, Fxyd2, Pgls, Nt5dc1, Qpct, Kcnb1, Phrf1, Uba6, Trappc5, Asb3, Srsf9, Rhbdd2, Nup133, Dennd1b, Lias, Cln6, Ophn1, Oplah, Fbxo30, Glt8d1, Slc38a6, Plpp2, Gmpr2, Slc35f5,
Cog8, Tmtc2, Ostm1, Arhgef18, Castor1, Znhit1, Tymp, Sack1h, Map3k14, Arg1, R3hcc1, Ppp5c, Strada, Mrpl15, Gtf2h3, St6galnac6, Slc12a9, Bst1, Tyms, Slc39a6, Nfu1, Smc5, Ints11, Gabbr1, Ca11,
Pmf1, Zfp521, Adcy2, Vegfb, Vmac, Cinp, Ccdc162, Cep85, Sirt3, Csad, Phf12, Glod5, Nhlrc4, Slc35b2, Bcar1, Rai2, Glb1, Spata24, Strip1, Npepps, Tbc1d2, Fcnb, Fzd4, C9orf72, Jazf1,
Bambi, Zbtb34, Rsad2, Rtca, Raph1, Kiaa0930, Odad4, Kctd6, Foxk2, Il1a, Nubp2, Rcc2, Gdf15, Slc36a1, Phf7, Tifa, Mtmr10, Zfp414, Arhgap17, Pold2, Hscb, Taf11, Ammecr1l, Pvr, Uqcc2,
Zfp277, Pcnt, Slc25a23, Commd10, Itgb7, Mindy4, Rnf169, Eipr1, Sil1, Bad, Zup1, Dolpp1, Arhgap27, Mrpl2, Cyp4f6, Crybg1, Lilrb4, Ttll9, Topbp1, Slc24a4, Tnfaip3, Shb, Ndufaf8, Plekhh2, Gadd45b,
Ccdc51, Bcl2l12, Cadps2, Rbmxl1, Senp2, Slc35a2, Rn50_13_0839.5, Dpm1, Runx1t1, Got1, Pola2, Kansl3, Zfp212, Otud7b, Slc18b1, Rwdd3, Mien1, Hmga1, Cenpv, Ripply3, Ints6l, Syt5, F1LVS5_RAT, Cryl1, Akr1b15,
Nuak1, Cnksr3, Bbs9, M0R701_RAT, Crb3, Ap5b1, Abcc3, Etv5, Efcc1, Nup188, Cdcp1, Abcc9, Slco3a1, Lmo4, Gpalpp1, Cxcr1, Ppig, Tmem39a, Pip5k1a, Rab3a, Apba3, Septin1, Rrp7a, Aggf1, Pdcl,
Cd3g, Setdb2, Mrps27, Usp40, Smg6, Slc26a9, Abcg3l3, Islr, Rwdd4, Fancl, Lsm1, Mapkbp1, Ly86, Ces1c, Ret, Ppp1r13b, Zfp317, Tnfsf12, Eed, Ccl9, Zbtb5, Tamm41, Srpx, Rpa2, Ift57,
Ccdc137, Vps72, Ikbke, C1h9orf85, Rprd1a, Llgl1, Mri1, Cyfip2, Wwp2, Prg4, Trib3, Arhgap15, Tbc1d19, Armc9, Actr6, Vegfc, Lpin1, Spty2d1, Iqgap2, Dmxl2, Prr15, Cars2, Ecsit, D4ACK9_RAT, Hmgcl,
Ttc7a, P3h3, Il13ra1, Gtf2e1, Wdr7, Tlr3, Coasy, Glce, Tbc1d7, Zfp362, Dedd2, Ppih, Ugcg, Epha4, C1rl, Mindy3, Zer1, Phf14, Cacna1d, Ptmal5, Themis2, Tbce, Map3k8, Cmpk2, Trmu,
Cdk11b, Npr2, Zfp276, Tslig2, Lnpk, Phf19, Agbl2, Frmd4b, Rap2b, Gpsm3, Rsph9, Hdhd3, Dedd, Ccdc146, Nckap1l, Abt1, Trpm5, Eaf1, Prkcz, Med24, Hspa12a, St3gal5, Pigy, LOC102556096, Nrf1,
Eif2ak4, Stk40, Ripk1, Serpine1, LOC108348302, Ethe1, Ift80, Fez2, Erg28, Vac14, Kank1, Ubash3b, Katnip, Dcaf5, Nabp2, Mbd6, Rnf25, Cacna1c, Mvb12b, Cox10, Nthl1, C17h7orf25, Smcr8, Nelfe, Mbp,
Vps37a, Matn4, Sepsecs, Tmem214, Naa40, Tlr8, Suv39h1, Hspbp1, Csrp2, Tmem216, H2ax, Spice1, Casz1, Cfap100, Sertad3, Spag17, Cisd2, Polr3e, Tcaf1, Men1, Ccdc117, Slc39a10, Slc25a12, Tmem186, Rasl11a,
Ube2k, Slc19a2, Rnase4, Rps6ka2, Ccdc30, Cdca4, Arhgap23, Tfeb, Cdc14a, Clec10a, Sde2, Grwd1, Fos, Zfp354a, Mss51, Pik3cb, Tril, Abca7, Magi1, Dok3, Fam13c, Smyd2, Cxxc1, Rps6kc1, Akap7,
Cdk9, Fcrla, Rabgap1l, Parp2, Map1s, Ppm1l, Rad1, Twnk, Nsmce1, F1M520_RAT, F1LTD4_RAT, Thoc5, Fas, Tnfaip8, Cd33, Gabpb2, Sema7a, Lrp11, Tmem181, Urah, Glmn, Tbc1d10c, Ttll3, Mecr, Immp1l,
Nos3, Nme3, Aldh7a1, Ssh3, Vps16, Ap5m1, Hcar2, Ipp, Khdrbs3, Ift25, Fto, Tgfbi, Cdc25b, Arid3a, Tulp3, Unk, Zbtb47, Adprh, Ocrl, Kbtbd4, Sdccag8, Trerf1, Rabl3, Kcnk1, Zmym6,
Kcnip3, Golga1, Polr3a, Mtpap, Scfd2, Impdh1, Zfpm1, Hnrnpa0, Dcun1d4, Frmd8, Bin3, Cyp2u1, Gpx8, Nrip1, Yae1, Arhgef6, Rab8b, Nup107, Zfp61, Tp53i13, Tm2d1, Pcdh17, Vopp1, Timm8a1, Arid1a,
Zfp868, Ciita, Wdr18, Kl, Slc7a10, Akr1e2, Tle2, Brap, Taf12, Gpsm1, Clpp, Mib2, Tbc1d8, Hsd11b2, Grap, Mthfd1l, Iftap, Nqo2, Zbtb48, Alg1, Elac2, Sfswap, Plpp6, Acot2, Desi2,
Pcdhgb7, Acss3, Emg1, Zbtb44, Tmem67, Khsrp, Rab3d, Serf1, Sat2, Wrnip1, Gpn3, Ankdd1a, Nsrp1, Sos2, Odr4, Acot7, Siah1, Skap1, Ezh2, Mettl5, Prim1, Zc3h13, Rrp9, Cnih4, Rsph3,
Wee1, Arhgef7, Slx4, Mad1l1, Slc16a3, Foxj2, C2h5orf22, Ciao3, Prdm1, Fpgs, Dhrsx, Ahcy, Med16, Clk2, Alg11, Ldb2, Slc41a1, S100pbp, Plcd1, Lmf1, Gnpda1, Trim32, Fam193b, Hbegf, Slit2,
Cntn1, Gmnn, Ap4m1, Pgm3, Osgin1, Fbp2, Rtl6, Pyroxd1, Wdr6, Orc5, Dcakd, Atxn7l1, Dock11, Traf6, Tmem68, Abcb8, Etv4, Dip2a, Fam114a1, Hlx, Fchsd2, Klhl18, Cwc25, Fam20a, Rbak,
Cass4, Ncald, Nfya, Zfp692, Polr3f, Polr1b, Bend5, Tmem42, Lhfpl2, 5330417C22Rik, Lrrc45, Nmur1, Med25, Thap7, Parp8, Zfp687, Cep95, C11h3orf70, Ndrg4, Pfkp, Lbp, Snx1, Pip4k2c, Smoc2, Cdr2l,
Fhip2b, Lime1, Bpifb1, Fggy, Ccdc97, Syvn1, Slc44a4, Cc2d1a, Ramp1, Gtf3c6, Ptprs, Ndrg1, C4b, Stoml1, Nell1, Madd, Zfp366, Ubfd1, Ddhd1, Cxhxorf38, Depp1, Cfap126, Trip4, Dync2i1, Zfp57,
Atosb, Zbtb17, Ccndbp1, P2ry10, Fbxo25, Cep170b, Atg16l1, Mcemp1, Cyp2e1, Polr3h, Wdr35, Dnajc24, Arl6ip4, Tbccd1, Mdc1, Ccnyl1, Atpaf2, Aldh5a1, Gbp5, Rpf2, Ndufs5-ps2, Prcc, Samd4a, Arhgef11, Riok1,
Hyal3, Poc5, Pctp, Prf1, Plxnb1, Lrg1, Tsfm, Hs3st1, Dusp4, Sipa1l2, Asb13, Ftsj1, Ppp2r5e, Drc8, Tmco4, Tusc3, Rmc1, Ahdc1, Exoc3l1, Psat1, Pknox1, Bop1, Mast3, Gch1, Thumpd2,
Cpne8, Rbm14, Foxn3, Arhgef15, Fcmr, Acp2, Imp3, Dnm3, Pcbd1, Elp6, Upf3b, Acyp1, Dstyk, Ccdc22, Nhsl3, Mdp1, Pank4, Mrps30, Gjc1, Alg6, Shtn1, Utp14a, Tlcd3a, Camkk1, Chmp4c,
Mrps18c, Aig1, Slc45a4, Prorsd1, Zfp384, Spire1, Rhno1, Fars2, Reep4, Mphosph6, Kat14, Sec23a, Sema4d, Ttc33, Mafg, Ypel2, Tgfb1, Slc44a3, Cep76, Csf1, Zpr1, Zcchc2, Mtap, Dhx35, Rin3,
Rhog, Cnot11, Faap20, Ndufaf4, Edc3, Gamt, Emsy, Apex2, Letmd1, Gtf2f1, Pisd, Nat8f3, Paox, Blnk, Poc1b, Tmem132c, Ifngr2, Cfp, Nynrin, Pgap4, Ift27, Rnd3, Nectin2, Pcdhgc3, Pdgfd,
Lancl2, Hace1, Tgif1, Cog1, Cpeb2, Gmeb2, Cmc2, Cpt2, C7h8orf33, Mmgt1, Cfap251, Kcnd3, Setd4, Terf1, Ubqln4, Tlr2, Abhd14a, Dnai3, Dennd1c, Krabd3, Mfap3l, Scnn1g, Slc6a20a, LOC257650, Cactin,
Fmnl1, Bbln, Ebpl, Srf, Gcc1, Erlin2, Arsl, Inip, Zfp444, Kctd2, Retreg2, Grk6, Acss1, Med29, Nkain4, Slc8b1, Nt5e, Bin2, Ascc2, Ptgis, Slc28a2, Ufl1, Atg4b, Slc25a13, Gng2,
Ankrd42, Atxn2l, Aldoc, Wdr11, Zcchc14, Abcb7, Gmip, Cct6b, Nxt1, Gdap2, Ubtd1, Alg10, Slc66a1, Phax, Mknk1, Trim37, Adgra2, Abcc5, Pdzk1ip1, Pclaf, Wdr38, Slc16a6, Fam43a, Efhc1, Sox18,
Zcchc17, Cnnm4, Mrps23, Galnt7, Ptrh2, Gab1, Abraxas2, Nup205, Tubgcp2, Rabggta, Cstpp1, Pik3ap1, Nek5, Plod2, Prss12, Ubn1, Ptrh1, Pdxk, Slf2, Rcc1, Ccdc163, F1LT30_RAT, Ndufaf1, Flt4, Qsox2,
Dpy19l4, Maff, Med4, Pot1b, Akr7a3, Bid, Dlg5, Ppp1r18, Trmt10c, Nexn, Stx2, Mbd1, Arfgef2, Tsen54, Spn, Eif2ak3, Shh, Hfe, Lratd1, Bloc1s5, Tinagl1, Mtif2, Tmprss4, Miso1, Ndufaf5,
Trappc10, Ankrd29, Gtf2h5, Senp7, Dnajc4, Bcl9l, Pmepa1, Psmb8, Zfp719, Dcp1b, Zfp870, Ccdc174, Inpp5e, Atg16l2, Ankrd6, Ttll4, Sumf1, C1h19orf12, Zfp512, Zbtb42, Slc33a1, Snx29, Lrrc14, Scx, Gtpbp4,
Uqcc1, Znrd2, Ddx10, Mtrf1, Ikbip, Pptc7, Zfp280c, Elmod3, Acp3, Get1, Klc4, Plcb3, Ptger4, LOC102555377, St3gal6, Tomm40, Umps, Sgtb, Rassf8, Rdh10, Galk1, Ppp1r36, Xpc, Lzts2, Bri3bp,
Ccdc59, Agpat5, Trit1, Slc50a1, Banp, Cdh13, Slc39a3, Dlgap4, Phc1, Spast, Med13l, Ocel1, Fam216a, Cma1, Cpeb4, Casd1, Prkab1, Toe1, Hspb2, Srp9, Pdf, Cyp2j4, Lpar3, Pxmp2, Cnp,
Copz2, Tmem185b, Hsd17b8, Prr5l, Eola1, Smim1, Ftsj3, Tmem212, Afg3l2, Lrrc46, Zmym3, Ndufa12, Plekhd1, Kin, Siae, Vsig10l, Eeig2, Alox5, Flcn, Bhlhe41, Csf2, Rtn4rl1, Mterf1, Rfng, Cnot4,
Gna11, Tagap, Mavs, Fem1c, Timm10b, Tysnd1, St6galnac2, Smim3, Large1, Trmt13, Armcx2, Msantd4, Baiap2l1, Ift122, Tnfrsf11a, Atg14, Ctse, Mapk12, Nle1, Tnfaip2, Ptk7, Asap3, Dpp9, Nup160, Trpm6,
Pgcka1, Jchain, Mst1, Cmtm3, Aip, Kcnj2, Mtg1, Mex3b, Prickle1, Rcan1, Plekhg2, Sell, Pign, Gtf2h4, Fgd2, Mul1, Dzip1, Ccdc181, Rilpl2, Pomt2, Kif2a, Zfp653, Mrps14, Ephx2, Ighmbp2,
Fbf1, Wwox, Rbpjl, Trmt2a, Sf3b4, Scyl3, Jade2, Pkib, Ptges2, Rasgrp1, Zfp709, Ubd, Rassf4, Recql5, Zmat5, Camlg, Dapp1, Agfg2, Samd4b, Mims1, Dph5, Dnajc16, Usp20, Mettl17, Sclt1,
Pigs, Arsa, Slc15a2, Socs6, Tmod4, Apip, Ccdc93, Igf1r, Smco4, Cxcl9, Pim1, Slc25a38, Igtp, Rbm27, Ceacam1, Dkk3, Ddit3, Mospd3, Tmc8, Lrrc41, Trmt10a, Gramd2b, Slc27a4, Hectd3, Ttc8,
Echdc3, Zc3hc1, Hmgcr, Wipi1, Mrto4, Cdc50b, Elp5, Acss2, Btbd6, Aldh16a1, Prpf18, Zfp874b, Znf48, Rhod, Alox12, Lama2, Ccl19, Trex1, Klhl2, Nol6, Btbd19, Hexim1, Phyhd1, Miga2, Pc,
Pcsk6, Prtfdc1, Ak1, Map7d1, Gdpd5, Slc25a37, Lsm7, Tmtc1, Rnf103, Slc25a10, Clec2l, Rps19bp1, Npc1, Wnt3a, Tfam, Col18a1, Ddx54, Nrxn1, Sema4a, Slc25a26, Prr14l, Arl6ip6, Cldn3, Pierce1, Ebp,
Fam241b, Sntn, Otud6b, Slc7a2, Pradc1, Mitf, Atg101, Mzt2, Brd10, Ccr1, Gpc4, Mycl, Znf846, Pop7, Ciao1, Pde4a, Mpi, Vps11, Traf4, Homer3, Gnal, Chmp1b2, Il1rap, Irx5, Zfp326,
Cpsf4, Cfap69, Cdkn2c, Timm21, Zfp358, Armcx3, Lrif1, Il20rb, Pip5k1b, Trpm2, Zfp410, Ergic1, Xrcc6, Abhd11, Cd36, Zfp28, Tdrp, Wnt4, Dtnbp1, Rpa3, Zhx2, Riok2, Cryzl1, Mccc1, Rnf138,
Pi4k2a, Map3k9, Dipk1a, Nup58, Pdcd2, Cnot7, Kdm1b, Siah2, Tubgcp5, C15h8orf58, Cep57, Sufu, Septin6, Casp4, Slc38a9, Fam78a, Strn4, C1d, Psmg3, Shfl, Mnat1, Adprs, Cradd, Wdr5b, Focad,
Cuedc1, Gatad2b, Rn50_X_0663.2, Echdc1, Zfp691, Vav1, Rmnd1, Tfg, Smim26, Slc27a2, S100a1, Nup37, Klhl28, Pawr, Zfp347, Tmem237, Ttc4, Yipf3, Lrrc20, Ppm1h, Tbc1d9, Zfp523, Tusc2, Trim39, Pdgfa,
Cfap97, Akap17a, Fkbp5, Sec61a2, Clic2, Heatr6, Ptgir, Frs2, C8h19orf38, Phospho1, Sec23ip, Ppp1r26, Hps6, Shld1, Rsph10b, Itgax, Zfp717, Gchfr, Txnrd2, Csrnp1, Ifrd2, Cds1, Fbxl17, Atxn1, Tmem82,
Nif3l1, Ap4s1, Ntmt1, Emc6, Hsf4, Atad3a, Zc3h4, Gaa, Mocos, Slc35e2b, Hsdl1, Egflam, Zmym4, Zfp346, Ptdss2, Mrpl45, Ebf1, Cd68, Btla, Tcea3, Wfs1, Smim12, Usp36, Brwd1, Snupn,
C10h1orf35, Adcy3, Gls2, Amot, Ccdc159, Mtss2, Upf1, Nop9, Nup210, Suco, Cisd3, Wipf2, Tfcp2l1, Ankrd52, Scmh1, Atp2c2, Uqcrb, Sgms2, Cyp20a1, Spg7, Mta1, Fam89b, Agr2, Nme4, Zbtb46,
Taf13, Odad1, Deptor, Slc25a14, Ift81, Hmbs, Clip2, Slc35b4, Sts, Eif2b3, Zhx3, Galns, Tsen15, Asl, Katnb1, Lat, Pcnx3, Pum3, Lsm12, Asmtl, Amn1, Ccdc71, Klhl8, Casp2, Cul2,
Cdk5, Tmem161b, Jkamp, Vars2, Tnfrsf21, Dhx37, Elf4, Tpmt, Zfp282, Rab34, Il17rc, Patl1, Fhl3, Slc31a1, Pusl1, Abca2, Npm3, Jak3, Tekt1, Wdr81, Lsg1, LOC103691261, Noc3l, Zbtb8os, Wdr36,
Ica1, Mrpl55, Cd40, Phlda3, Gemin8, Setdb1, Proser2, Ano1, Fbxo42, Rasgef1b, Nlrc5, Mboat1, F1M405_RAT, Ice2, Snapc1, Med11, Ccp110, Znfx1, Bccip, Rmp24, Ttll12, Fdx1, Sgcb, Wrap53, Fam135a,
Hnrnpll, Procr, Ntaq1, Sgsh, Uqcc4, Mdn1, Fam110b, Lrrcc1, Fbxo34, Agtr1a, Rassf5, Apoo, Zfyve27, Mdk, Dph1, Pfdn4, Zfp513, Cfap45, Agpat3, Slc22a17, Fzd7, Gcn1, Mtfmt, Fkbp15, Cyb5d1,
Mras, Syde1, Dcxr, Nup54, Amz2, Zfp335, Plod3, Zbtb9, Gmcl1, Vps9d1, Gpr183, Zc3h10, Tpbg, Pbdc1, Mrps22, Tor3a, Pex16, Psph, Tacc3, Rce1, Ints9, Sh2b1, Zfta, Fcrl2, Samd12,
Brpf1, Dohh, Dis3l2, Fam107a, Trmt6, Scnm1, Pnkp, Smndc1, Rpp30, Il17re, Hccs, Sms, C2h4orf33, Cnnm3, Vhl, Cnr2, Mlxip, Ell3, Ptpmt1, Med6, Wdfy4, Krtcap3, 9530082P21Rikl, Hyls1, Spsb1,
Sqle, Lyrm4, Dhdds, Ddx27, Mx1, Dctpp1, Nudt6, Filip1, Casp3, Hivep1, Mmut, Zfp830, Rras, Inpp5d, Irak1bp1, Opcml, Tbc1d1, Rad18, Cdk5rap1, Mettl16, Eps15l1, Pgam5, Tmem163, Rbsn, Thyn1,
Ndc1, Taf2, Tmem175, Zbtb16, Ncbp3, Chst12, Ipo11, Bcap29, Rbm48, Ubap1, Fxyd5, Rars2, Cd274, Tor1aip2, Cracdl, S1pr4, Noc2l, Tango2, Malt1, Gabpb1, Cdc42ep5, Pter, Tbc1d13, Txnl4b, Extl3,
Ndn, Galm, Lactb, Gmpr, Lyset, Tigd2, Tor1a, Bnip1, Cdkn1a, Bbs2, Fry, E2f5, Top1mt, Pfdn2, Chpf2, Adrb2, Tmem65, Exosc5, Trim24, Gga3, Lrrc57, Pno1, Dock6, Zfp748, Mfap2,
Rps6kb2, Cspg4b, Get4, Sema4f, Chn1, Aatf, Plgrkt, Srbd1, Dnajc27, Ddx41, Runx1, Ciao2b, Sap130, Mipep, C4h2orf42, Mrpl16, Nek6, Rint1, Rnf44, Emc8, Rabep2, Exosc3, Caap1, Sult5a1, Xxylt1,
Slc35e1, Idua, Cibar1, Rpp21, Cbfa2t2, Ogfr, Uckl1, Cdkn2b, Ift140, Ap1ar, Tatdn1, Utp15, Icoslg, Gypc, Swsap1, Fam151b, Dnajc25, Osbpl7, Ift38, Kank4, Hey1, Pagr1, Ccdc39, Cyp4v3, Ntn4,
Mpdu1, Hck, Kiz, Foxo3, Coro7-2, Polr1f, Tekt2, Cd4, Rpp14, Nagpa, Ccdc25, Cobl, Kctd14, Rbks, Mzt1, Lgr4, Abcf1, Itprid2, Cd320, Dtnb, Tmem60, Pitpnc1, Fastk, Rbm10, Pdhx,
Zfp652, Fbxl6, Pde3b, M0R5W5_RAT, Scara3, Npl, Rilpl1, S1pr3, Zdhhc14, Ep400, Dmd, Smurf1, Tirap, Slc17a5, Coq5, Cdk20, Iars2, Lyc2, Sbf1, Atp8b2, M0RDV6_RAT, Cul9, Ccdc62, Adgrl2, Smg8,
Ero1a, Rbm8a, Tcf7l2, Ppp1r21, Nfatc1, Fcgr2b, Alg2, Cxcl1, Trim34, Zfp462, Ino80, Tmem18, Zbtb18, Golph3l, Sf3a2, Sart3, Ikzf3, Cyp51, Mcm6, Rptor, Vkorc1, Ephb3, Rpl17-ps16, Gpd2, Rexo1,
Evpl, Ldah, Slc22a18, Stxbp2, Topors, Cabcoco1, Pigc, Cblc, Znf740, Spag6, Fibin, Mcm4, Pip5k1c, Rbm15b, Slc25a30, Mthfd2, Otulin, St6gal1, Kiaa1328, Mrps34, Heatr5a, Tent4a, Ddah1, Ciz1, Rlf,
Ccnk, Fbxo33, Rhot2, Trmt1, Tesc, Lrrc42, Keap1, Smn1, Ranbp9, LOC679894, Ptprg, Sf3a3, Arl14ep, Mtmr1, Spef1, Rrm1, Ddx59, Eva1c, Ints5, Hus1, Mynn, Mrpl51, Desi1, Slf1, Asph,
Abhd17c, Ms4a4c, Fdx2, R3hdm2, Znhit6, Pla2g4b, Rfc2, Aen, Zscan21, Eefsec, Lztfl1, Ccdc126, Uba2, Man1c1, Tubg1, Eif2b1, Cfdp1, Pak1, Fbxo36, Mbtps2, Plekhh3, St6galnac4, Ubac1, Plcb1, Fnbp1,
Tmco6, Hmgxb4, Sec24b, Atpaf1, Hps3, Tle3, Dnajb12, Tepsin, Stx3, Sergef, Gale, Pbx3, Thnsl2, Gzmk, Tmub1, Ppil1, Pdk4, Chfr, Trappc6a, Klhl7, Gpr137b, Fam117a, Oxnad1, Iffo1, RT1-CE3,
Tob1, Acap1, Arhgef5, Nectin1, Bmper, Gpd1l, Aurka, Tmx2, Fkrp, Nudt7, Eef1e1, Tstd3, Dpy19l3, Trmt11, Gpn1, Gskip, Ube2d1, Mto1, Csf2rb, Ap3s1, Ppil3, Zfp821, Ppp2r5d, Cxcr6, Lrrc1,
Ifit2, Zfp236, Zswim3, Mcu, Selplg, Stk39, Fiz1, Pml, Tiam2, Saxo6, Fam20c, Zfp609, Ccdc66, Otulinl, Tsr3, Edrf1, Aopep, Hinfp, Gpatch2, Gsdmd, Stxbp1, Nrn1, Abcg3l1, Katnbl1, Eml2,
Slc39a8, Eral1, Traf3ip2, Rab29, Clcc1, Id2, Ppp1r1b, Phf23, Iars1, B4galt3, C3h20orf96, Zfhx3, Arhgap32, Atg9a, D3ZU48_RAT, Isca2, Mtmr14, Pak4, Fbxo46, Zmat1, Kcnrg, Serpinb8, Slx1b, Kifc3, Wdr74,
Gpr107, Dnmt3a, Pdcd2l, C18h5orf63, Kcnj15, Cpe, Fgf18, Slc25a44, Eif1ad, Crem, Uchl5, Zfp251, Ddx28, Ppme1, Ltn1, Ifih1, Yju2b, Top3b, Ing1, Ccnh, Paqr6, Bean1, Zfp703, Msh6, Stc1,
Vps45, Prune1, Nt5c3b, Tnfrsf12a, Wdr43, Trem1, Ecscr, Cirsr, Fance, Gstk1, Lyar, Igf2bp2, Phldb1, Wdr44, Utp20, Usp42, Il16, Bphl, Ccdc9, Snrnp40, Cd300le, Alox5ap, Mppe1, Mlkl, Yrdc,
Letm1, Mageh1, Nhlrc3, Ccdc102a, Pcyt2, Snapc5, Btd, Thap3, Mettl26, Ttc38, Ncdn, Gpank1, Adtrp, Cers6, Tbc1d4, A0A096MK99_RAT, Higd1b, Lysmd2, Tbc1d25, Ppcs, Ufm1, Tmem160, Hsd17b10, Thumpd3, Slc25a32,
Cybc1, Zfp217, Enpp1, E2f2, Mtrr, Ube2g2, Hdc, Sec24a, Ppp2r3c, Dtd2, Mettl25, Aagab, Vps51, Kcnk2, Akap10, Wdr73, Armc10, Mblac1, Jam3, Acoxl, Necap1, Sytl1, Cep83, Pomgnt1, C1h9orf40,
Wdr3, Tmem231, Zfp496, Vangl1, Urm1, Lrrc49, Slc35e4, Tada1, Gimap1, Ccdc138, Eif2d, Pmaip1, Top3a, Tent4b, Cfap300, Hpf1, Olfm1, Tank, Klhl23, Elf5, Proser1, Rfx2, Scnn1b, Rn50_1_1362.2, Ubxn11,
Fut8, Efcab10, Tmem94, Lrrc75a, Arrb2, Ccdc6, Cd84, Naa30, Prkra, Ptcd2, Qpctl, Gpkow, F1M1E7_RAT, Gipc2, Abcf2, Pitrm1, Pithd1, Mlec, Znhit3, Igsf8, Cdv3, Rbfox2, Ldaf1, Zfyve19, Cobll1,
Epsti1, Ppp1r3b, Ggct, Polm, Safb2, Emilin2, Wdtc1, Ints15, Zfp654, Appl2, Nip7, Tubgcp3, Card6, Rgp1, Tmcc1, Fmod, Aptx, Fbxl12, Arhgap10, Susd3, Xpo4, Acbd5, Lst1, Acbd4, Rbm33,
Rab20, Cd244, Nsmce2, Helz, Eloc, Smpd4, Pnkd, Slc25a45, Ifit1bl, Tlk2, Loxl2, Mfsd12, Cops7b, Pth1r, B4galt5, Stk10, Mbd5, Rps6kl1, Sfi1, Tmub2, Il34, Uba5, Slc68a1, Pparg, Chsy1,
Ift52, Bmyc, Bin1, Ccr5, Tmem198b, Nubpl, Cldn11, Acsm5, Fbxl19, Tet2, Tmem141, Dennd4b, Cnot9, Gramd1a, Creld1, Ltv1, Trim16, Faf2, Drc12, Arhgef16, Gpn2, Riox1, Pibf1, Hdac10, Ccdc91,
Poglut2, Fam241a, Plekho2, Acad9, Boc, Zfp598, Nus1, Glb1l, Ehbp1, Ttll10, Cnpy3, Wasf2, Nrm, Pced1b, Rcbtb2, Pla2g2a, Rimklb, Slc1a5, Slc30a4, C13h1orf116, Tceal1, Tmem86a, Nrde2, Caprin2, Slc9a1,
Vasn, Tom1, Lypd2, Metrnl, Sec24d, Dnajc11, Tmem116, Rnf170, Slc5a1, Trib1, Rnf185, Kctd18, Timm29, B3gnt2, Xab2, Atpsckmt, Ap3s2, Tekt4, Cdc40, Spib, Itgb3, Cbr4, Coq2, Fntb, Mrpl47,
Cep78, Zfp46, Arhgef28, Psmb6l1, Braf, Tti2, Bace1, Rbm34, Sorbs2, Dexi, Lhpp, Gnpnat1, Dysf, Ncf4, Tmem19, Efna5, Rpf1, Ifitm10, Armc7, Zcchc8, Ruvbl1, Tgs1, Lin54, Acrbp, Zfp710,
Ppan, C4bpa, Nipa1, Irak3, Pop5, Large2, Ptcd1, Igf1, Las1l, Sh3rf2, Pou2af1, Rrm2b, Dot1l, Fmc1, Zmiz1, Smyd5, Slc37a1, Plagl2, Rbbp6, Rab40c, Smarcc1, F1M265_RAT, Stxbp5, Eef1akmt1, Edn3,
Mphosph10, Rgs1, Hmgb2, Ankrd28, Upk1b, C7h8orf82, Med21, Tmem97, Tgds, Rtn2, Prr3, Acp6, Uap1l1, Gin1, Rfesd, Gxylt1, Nat1, Cdpf1, Rffl, Nicn1, Narf, Pacs2, Fkbp10, Zfand1, Itgad,
Retnlg, Il2rb, Hydin, Ttc21a, Csf2ra, C5h1orf50, Dph6, Ercc1, Rcor3, Chka, Pla2g6, Nmral1, Prim2, Upf2, Ap1s1, Srp68, Chst1, Virma, Mapk15, Zbtb39, Col6a4, Impa2, C7h8orf76, Tmem17, Tmem129,
Hdac11, Atp23, Alg14, Tia1, Tpgs1, Zftraf1, Alkbh5, Map3k12, Dnal4, Pex10, Erc1, Bcat1, Vps37b, Tsc22d2, Uba7, Plcl2, Irs2, Rrp12, Sympk, Prune2, C11h21orf91, Baz1a, Vwa3a, Socs4, Tbxa2r

Term: lung
One of the usually paired compound saccular thoracic organs that constitute the basic respiratory organ of air-breathing vertebrates.
Identifier: BTO:0000763
Parent terms: is a respiratory system
